Set: molar tooth sign on mri
Species: Homo sapiens
Database: Harmonizome dataset HPO Gene-Disease Associations
Description: An abnormal appearance of the midbrain in axial magnetic resonance imaging in which the elongated superior cerebellar peduncles give the midbrain an appearance reminiscent of a molar or wisdom tooth. (Human Phenotype Ontology, HP_0002419)
Link: http://compbio.charite.de/hpoweb/showterm?id=HP:0002419
Set type: phenotype
Association: gene-phenotype associations by mapping disease genes to disease phenotypes
Measurement: association by data aggregation

Genes (17):
- AHI1 (Abelson helper integration site 1)
- ARL13B (ARF like GTPase 13B)
- C2CD3 (C2 domain containing 3 centriole elongation regulator)
- CC2D2A (coiled-coil and C2 domain containing 2A)
- CEP290 (centrosomal protein 290)
- CEP41 (centrosomal protein 41)
- INPP5E (inositol polyphosphate-5-phosphatase E)
- KIF7 (kinesin family member 7)
- NPHP1 (nephrocystin 1)
- OFD1 (OFD1 centriole and centriolar satellite protein)
- PDE6D (phosphodiesterase 6D)
- RPGRIP1L (RPGRIP1 like)
- TCTN3 (tectonic family member 3)
- TMEM138 (transmembrane protein 138)
- TMEM216 (transmembrane protein 216)
- TMEM231 (transmembrane protein 231)
- TMEM67 (transmembrane protein 67)
